# rod photoreceptor disc membrane

Organism: Bos taurus
Source: Gene Ontology annotations
Aspect: cellular component
Evidence codes: IDA direct assay; IEA electronic annotation

Stack of disc membranes located inside a rod photoreceptor outer segment, and containing densely packed molecules of rhodopsin photoreceptor proteins that traverse the lipid bilayer. It is thought that rod disc membranes arise as evaginations of the ciliary membrane near the base of the outer segment, which then become completely separated from the ciliary membrane, during the development of the rod outer segment.

Genes annotated directly (3):
- ABCA4 (ATP binding cassette subfamily A member 4): located in, IDA PMID:9092582; IDA PMID:9288089
- PDE6A (phosphodiesterase 6A): is active in, IEA
- RHO (rhodopsin): is active in, IEA

Identifier: GO:0120202
Parent terms: is a cytoplasmic vesicle membrane; is a photoreceptor disc membrane
Child terms with annotated genes: rod photoreceptor phosphodiesterase 6 complex (1)
